Phenotype: Narrow joint spaces of the elbow
Species: Homo sapiens
Database: Human Phenotype Ontology gene annotations
Identifier: HP:0003944
Parent terms: is a Abnormality of the joint spaces of the elbow

Genes with this phenotype in their diseases (1):
- GRB10 (growth factor receptor bound protein 10): Silver-Russell syndrome due to maternal uniparental disomy of chromosome 7 (ORPHA:96182, occasional)
